Organism: Caenorhabditis elegans
Source: Alliance of Genome Resources curated wild-type expression

Genes expressed here (15):
- C34F6.9 (USP domain-containing protein): (L3 larva Ce, in situ reporter) PMID:22901814
- cdc-42 (Cell division control protein 42 homolog): (Nematoda Life Stage, in situ reporter) PMID:26765257
- fos-1 (Transcription factor fos-1): (Nematoda Life Stage, in situ reporter) PMID:17942488
- hlh-2 (Helix-loop-helix protein hlh-2): (Nematoda Life Stage, in situ reporter) PMID:21784067
- lag-1 (Suppressor of hairless protein homolog): (Nematoda Life Stage, in situ reporter) PMID:23483278
- lin-12 (lin-12/Notch intracellular domain): (Nematoda Life Stage, in situ reporter) PMID:23305862; (Nematoda Life Stage, expression assay) PMID:35966394
- lin-3 (EGF-like domain-containing protein;Protein lin-3): (Nematoda Life Stage, in situ reporter) PMID:14660442
- lnkn-1 (Protein linkin): (L3 larva Ce, in situ reporter) PMID:25437307; (L4 larva Ce, in situ reporter) PMID:25437307; 1 more
- madd-2 (E3 ubiquitin-protein ligase TRIM9): (Nematoda Life Stage, in situ reporter) PMID:20627078
- mom-2 (Protein mom-2): (Nematoda Life Stage, in situ reporter) PMID:15369677
- nhr-67 (Nuclear hormone receptor family member nhr-67): (Nematoda Life Stage, in situ reporter) PMID:21718694; (Nematoda Life Stage, in situ reporter) PMID:19641012
- sdz-12 (Zinc finger protein sdz-12): (Nematoda Life Stage, in situ reporter) PMID:20026024
- sex-1 (Steroid hormone receptor family member cnr14): (Nematoda Life Stage, in situ reporter) PMID:30404043
- unc-62 (Homeobox protein unc-62): (Nematoda Life Stage, in situ reporter) PMID:23586691
- vab-23 (C4H2-type domain-containing protein): (Nematoda Life Stage, in situ reporter) PMID:21989912

Structure: ventral uterine precursor
Ventral Uterine precursor cell.
Identifier: WBbt:0006780
Parent terms: is a hermaphrodite-specific anatomical entity; is a blast cell; part of gonadal primordium hermaphrodite
